# SOFOSBUVIR-DOWN SARS-COV-2-UP-Cluster-1

Organism: Homo sapiens
Source: Enrichr library Enrichr Users Contributed Lists 2020
Set type: gene lists contributed by users
Resource: https://maayanlab.cloud/Enrichr

Genes (78):
GBP5, SAMD9L, FSTL3, DDX60, IRF1, ISG15, EIF2AK2, CCL2, ATF3, PTGER4, NMI, USP18, IL7R, IFITM2, TFPI2, EFEMP1, CXCL11, TRANK1, XAF1, SECTM1, IFIT1, IFI35, SP110, JAK2, UBE2L6,
PLSCR1, BST2, IFIT1B, CCL5, IFI44L, ICAM1, CYLD, GBP2, IFIT3, UBA7, TRIM21, CD274, SLPI, MX1, KLF6, OASL, EPSTI1, KRT23, PNPT1, TDRD7, GBP3, CTSS, MX2, CXCL10, HELZ2,
IFITM3, B2M, MXD1, IKZF3, IFIH1, TLR3, HERC6, ISG20, USP41P, SAMHD1, SP100, TMEM140, IFIT2, RSAD2, DTX3L, THEMIS2, BIRC3, LAP3, RTP4, IRF9, GBP1, IFI44, RNF19B, NCF2, TRIM14,
PER1, LAMP3, SLFN5
